Gene list: SNUC1 LARGE INTESTINE TenPx19
Species: Homo sapiens
Database: Enrichr library CCLE Proteomics 2020
Set type: proteins with high abundance in a cell line or tissue by mass spectrometry
Resource: https://portals.broadinstitute.org/ccle

Genes (760):
A1CF, AACS, ABCA13, ABCB7, ABCC6, ABCG1, ABHD13, ABHD15, ABHD17C, ABRACL, ACAA1, ACAD10, ACADS, ACAT2, ACE, ACE2, ACOT11, ACOT8, ACOX1, ACOX2, ACP3, ACSL5, ACSS2, ACTR3, ACY1,
ADD1, ADD3, ADGRV1, ADIRF, AGFG2, AGL, AGMAT, AGO2, AGPAT3, AGPAT5, AIFM2, AIMP2, AKR1B10, AKR1C3, AKR1D1, AKR7A3, ALDH2, ALDH3A1, ALG11, ALG14, ALG5, AMACR, ANKK1, ANKRD22, ANKS1B,
ANKS4B, ANXA11, ANXA4, AOC1, AP1G2, AP1M1, AP1M2, AP1S1, AP3S2, APEH, ARF3, ARFGEF1, ARFGEF2, ARHGAP18, ARHGAP27, ARHGAP28, ARHGAP32, ARHGAP8, ARHGEF10L, ARHGEF16, ARHGEF39, ARHGEF5, ARL4A, ARMCX5, ARMH3,
ARPC2, ARPC4, ARRB1, ARRB2, ASCC3, ASL, ATG2A, ATG4B, ATG4C, ATP10A, ATP12A, ATP1A1, ATP1A3, ATP1A4, AVL9, B3GNT2, BAIAP2L2, BBS7, BCAS1, BCL2L15, BCL6, BDH1, BIRC6, BPNT1, BRF2,
BRI3BP, BROX, BZW2, C1orf116, C1orf210, C8orf33, C9, CA1, CA13, CAB39, CAB39L, CADPS, CALML4, CAMKMT, CAMKV, CAMSAP3, CAPN1, CAPN15, CAPN5, CAPS, CARD6, CARNMT1, CARS2, CASP6, CASTOR2,
CCDC61, CCL20, CCT3, CD44, CDH17, CDHR5, CDIP1, CDO1, CDX1, CDX2, CEACAM1, CEACAM5, CEACAM7, CES2, CFAP45, CHM, CHMP2B, CHRNE, CIAO2A, CKMT1A, CLDN3, CLDN7, CLEC16A, CLIC1, CLIC3,
CLN6, CLRN3, CNKSR1, CNOT11, COASY, COBL, COG1, COG2, COG3, COG4, COG5, COG6, COG7, COG8, COL17A1, COQ8A, CORO2A, CORO7, COX4I1, COX6C, COX7C, CPNE3, CPT2, CRACDL, CRIP1,
CRYL1, CSE1L, CSK, CSNK1G2, CTNNB1, CTNNBIP1, CTSE, CTTNBP2, CTU2, CUL4A, CYP2S1, CYP4F11, CYP51A1, DARS1, DCAF11, DCXR, DDAH1, DDC, DDHD2, DDI2, DENND1A, DENND1B, DENND2D, DENND4C, DEPDC5,
DGKA, DGKB, DGKH, DIAPH1, DIAPH2, DICER1, DIP2B, DNAJA4, DNAJC15, DNAJC2, DNAJC5, DNM3, DOCK6, DOCK9, DOP1B, DPEP1, DPH1, DPP3, DRG1, DSC2, DTX2, DUS1L, EBAG9, EEFSEC, EEPD1,
EFCAB14, EIF2AK1, EIF2B2, EIF2B5, EIPR1, ELF1, ELL3, ELMO3, EML2, ENGASE, ENTPD5, ENTPD6, EPB41, EPB41L1, EPHX2, EPS8L3, ERBB3, ERCC5, ETHE1, EXOC5, F5, FABP1, FABP2, FAM162A, FAM3A,
FAM3D, FANCA, FARSA, FARSB, FASTKD1, FBP1, FBXL12, FBXL8, FERMT1, FHAD1, FHIP1B, FITM2, FKBP1B, FLAD1, FLT4, FOCAD, FPGT, FRK, FRMD4B, FUCA1, GABARAPL2, GAK, GALE, GALK2, GALNT16,
GAN, GAS6, GBA2, GCLC, GCNT1, GDA, GDPD3, GFOD1, GGCT, GGH, GK5, GLB1L2, GLCE, GLS2, GLTP, GLYCTK, GMDS, GMIP, GPA33, GPAT4, GPATCH2L, GPD1, GPD1L, GPHRB, GPX2,
GRHL2, GSTM3, GTPBP1, GUCY2C, GYS1, HAGHL, HAUS5, HEATR5B, HEBP2, HECA, HECTD3, HEPH, HLCS, HMCN1, HMGCS2, HNF4A, HNMT, HOOK1, HPGD, HSD11B2, HSPH1, IDH1, IFT57, IGFN1, IKBKB,
IL32, INAVA, INPP5D, IQGAP2, IRAK4, IREB2, IRS2, ITFG2, ITGA2B, ITPK1, JMJD7, JTB, KBTBD11, KDM4C, KHK, KHNYN, KIF13B, KIF16B, KLHL18, KLHL36, KPNA3, KRCC1, LBR, LGALS3, LGALS4,
LIN28A, LMO7, LMTK2, LNX2, LPCAT3, LPIN2, LPIN3, LRATD1, LRRC57, LSP1, LSS, LTO1, LVRN, LY75, LYN, LYPLA2, LYZ, MAMDC2, MAN1A1, MANSC1, MAP2K5, MAP3K3, MAP3K4, MAP7, MAPK12,
MAPK13, MAPK3, MAPK6, MAPRE3, MARK2, MARS2, MCTS1, ME1, MEP1A, METTL13, MFSD6, MGAM, MGAT3, MGMT, MIOS, MIPEP, MITD1, MKNK1, MLEC, MLXIP, MLYCD, MNX1, MOCS3, MPC2, MPHOSPH9,
MPND, MPP1, MPP7, MPST, MROH1, MTFR2, MTHFR, MTM1, MTMR4, MTRF1, MUC13, MVD, MVK, MYCBP2, MYD88, MYH14, MYO10, MYO1A, MYO1D, MYO1E, MYO1G, MYO5B, MYO5C, MYO6, N4BP1,
NAA16, NAA80, NAALADL2, NAPRT, NAT1, NAXD, NBEAL1, NBL1, NCKIPSD, NDFIP2, NDRG1, NDRG2, NDUFAF6, NEK3, NIBAN2, NIT2, NMRK1, NOSTRIN, NPDC1, NPNT, NSF, NSMAF, NSUN7, NT5C3A, NTRK2,
OCRL, OPLAH, OSBP, OSBPL2, OSBPL3, OTULINL, OXR1, OXSR1, PACS2, PADI1, PAFAH2, PAK1, PALD1, PAN3, PARP4, PBLD, PCCA, PCID2, PCK1, PCTP, PDC, PDCD10, PDCD6IP, PDHX, PDK3,
PDLIM2, PDXDC1, PDXK, PEX1, PFKFB3, PFKL, PGK1, PGK2, PHKA1, PHKB, PHYKPL, PIGO, PKP2, PKP3, PLA2G4F, PLEKHA2, PLEKHJ1, PLEKHM1, PLG, PLS1, PNMA2, POC1B-GALNT4, POF1B, POR, POT1,
PPCDC, PPIP5K1, PPP1R1B, PPP1R7, PPP2R2A, PPP2R2B, PPP2R5A, PPP2R5E, PPP6R2, PRDM10, PRELID3B, PREP, PRKAA1, PRKAB1, PRKAG1, PRKAG2, PRKCZ, PRMT3, PRMT5, PRR15, PRR15L, PRSS1, PRXL2B, PSCA, PSME4,
PSMG2, PTK6, PYCR3, QTGAL, R3HDM4, RAB11FIP1, RAB20, RAB22A, RAB25, RAB3GAP1, RAB3GAP2, RAB4A, RABGAP1L, RABGGTA, RALGAPA2, RALGAPB, RAPGEF6, RBBP8NL, RBKS, REM1, REPIN1, RFT1, RHOA, RHOB, RHOC,
RIN2, RNF170, RNF223, RNFT1, RNFT2, ROCK2, RPIA, RPL38, RPRD1B, RPS10P5, RPS18, RPS23, RPS29, RPS6KA1, RPS6KA2, RPS6KA3, RPS6KA6, RWDD2B, S100P, SBF1, SC5D, SCAMP2, SCAPER, SDCBP2, SDR16C5,
SELENBP1, SEMA4G, SERINC5, SERPINB1, SERPINB5, SETD5, SFT2D2, SGK2, SH3BGRL2, SH3BP1, SH3RF2, SH3RF3, SH3YL1, SHQ1, SHROOM1, SIAE, SIRT2, SKIC2, SKIC3, SLC11A2, SLC15A1, SLC20A2, SLC22A3, SLC25A15, SLC25A20,
SLC25A26, SLC26A6, SLC27A2, SLC35A3, SLC39A11, SLC39A4, SLC3A1, SLC43A2, SLC44A1, SLC44A4, SLC4A10, SLC50A1, SLC52A2, SLC67A1, SLC71A1, SLC7A8, SLC9A8, SLPI, SMPD2, SMPD3, SMTNL1, SMYD3, SNF8, SNX5, SORD,
SORL1, SOWAHC, SOWAHD, SP6, SPATA13, SPHK2, SPIRE2, SPPL2B, SPRY2, SQLE, SRI, SRPK1, ST6GALNAC2, STAG3, STAP2, STARD5, STK17B, STK24, STK38, STRIP1, STXBP5, STYK1, SUGT1, SULT1B1, SYK,
SYT7, TACC2, TAGLN2, TAMM41, TANGO2, TARBP1, TARS2, TBC1D12, TBC1D22A, TBC1D4, TBCK, TCP1, TDP2, TECPR1, TEP1, TEX264, TGFA, THEM6, TKFC, TMBIM1, TMC4, TMC5, TMEM164, TMEM186, TMEM54,
TMEM92, TMPPE, TMPRSS2, TMPRSS4, TMT1B, TNIK, TNK1, TOM1, TOMM34, TOP3B, TP53INP2, TPMT, TPP2, TPPP3, TPRG1L, TRAF3IP2, TRAPPC10, TRAPPC14, TRAPPC9, TRIM72, TRNT1, TSLIG1, TSPAN8, TSPOAP1, TST,
TTC12, TTC3, TTC38, TTC39B, TTC9, TTLL12, TUBA8, TUT7, TXN, TYW1, UBA5, UBAC1, UBAC2, UBE2V1, UBE3B, UBIAD1, UBR1, UCHL3, UCKL1, UGT1A10, UGT2B11, UMPS, UNC13A, UNC45A, USP24,
USP3, USP38, VAMP8, VAPB, VCPIP1, VDAC3, VDR, VIL1, VILL, VIPAS39, VOPP1, VPS11, VPS13A, VPS25, VPS33B, VPS36, VPS50, VPS51, VPS52, VPS53, VWA8, XK, XPO4, YAE1, YKT6,
YWHAB, ZDHHC20, ZDHHC24, ZDHHC3, ZDHHC6, ZFYVE28, ZNF622, ZNF888, ZSWIM9, ZZEF1
